Organism: Drosophila melanogaster
Source: FlyBase gene groups

Members (8):
Loxl1 Daao1 CG31473 Daao2 sgll CG15343 shps Loxl2

Gene group: Ch-nh2 oxidoreductases, oxygen as acceptor (OXRCHNH2O)
Identifier: FBgg0000997
Parent terms: subgroup of Ch-nh2 group oxidoreductases (OXRCHNH2)
